Organism: Homo sapiens
Source: Rat Genome Database disease ontology annotations
Evidence codes: EXP inferred from experiment; IAGP association of genotype and phenotype; ISS sequence or structural similarity

Genes annotated directly (1):
- P2RX2 (purinergic receptor P2X 2): EXP from CTD; IAGP from OMIM; IAGP from ClinVar PMID:23345450; 6 more

Disease: autosomal dominant nonsyndromic deafness 41
An autosomal dominant nonsyndromic deafness that is characterized by postlingual onset with flat progressive hearing loss and has material basis in autosomal dominant inheritance of heterozygous mutation in the purinergic receptor P2X 2 gene (P2RX2) on chromosome 12q24.
Identifier: DOID:0110567
Synonyms: autosomal dominant deafness 41; AUTOSOMAL DOMINANT NONSYNDROMIC HEARING LOSS 41; DFNA41; P2RX2-related condition
Parent terms: is a autosomal dominant nonsyndromic deafness
